Organism: Homo sapiens
Source: miEAA, miRTarBase mature

microRNAs (11):
- hsa-miR-26b-5p
- hsa-miR-137-3p
- hsa-miR-3127-3p
- hsa-miR-3692-3p
- hsa-miR-6826-3p
- hsa-miR-6756-3p
- hsa-miR-5571-5p
- hsa-miR-6875-3p
- hsa-miR-539-5p
- hsa-miR-335-5p
- hsa-miR-3124-3p

microRNA set: KDM7A
